GO0005516 calmodulin binding
Rattus norvegicus, miEAA, miRWalk GO mature

microRNAs (8):
rno-miR-214-3p, rno-miR-1-3p, rno-miR-223-3p, rno-miR-328a-3p, rno-miR-34a-5p, rno-miR-499-5p, rno-miR-494-3p, rno-miR-26a-5p
